Compound: GABAZINE
Species: Homo sapiens
Database: Probes & Drugs

Targets (24):
- ALOX15 (arachidonate 15-lipoxygenase): biochemical pActivity 4.8
- CYP1A2 (cytochrome P450 family 1 subfamily A member 2): biochemical pActivity 4.3
- CYP2C19 (cytochrome P450 family 2 subfamily C member 19): biochemical pActivity 6.8
- CYP2C9 (cytochrome P450 family 2 subfamily C member 9): biochemical pActivity 5.5
- CYP2D6 (cytochrome P450 family 2 subfamily D member 6 (gene/pseudogene)): biochemical pActivity 5.4
- GABRA1 (gamma-aminobutyric acid type A receptor subunit alpha1): biochemical pActivity 7.48
- GABRA2 (gamma-aminobutyric acid type A receptor subunit alpha2): biochemical pActivity 7.48
- GABRA3 (gamma-aminobutyric acid type A receptor subunit alpha3): biochemical pActivity 7.48
- GABRA4 (gamma-aminobutyric acid type A receptor subunit alpha4): biochemical pActivity 7.48
- GABRA5 (gamma-aminobutyric acid type A receptor subunit alpha5): biochemical pActivity 7.48
- GABRA6 (gamma-aminobutyric acid type A receptor subunit alpha6): biochemical pActivity 7.48
- GABRB1 (gamma-aminobutyric acid type A receptor subunit beta1): biochemical pActivity 7.48
- GABRB2 (gamma-aminobutyric acid type A receptor subunit beta2): biochemical pActivity 7.48
- GABRB3 (gamma-aminobutyric acid type A receptor subunit beta3): biochemical pActivity 7.48
- GABRD (gamma-aminobutyric acid type A receptor subunit delta): biochemical pActivity 7.48
- GABRE (gamma-aminobutyric acid type A receptor subunit epsilon): biochemical pActivity 7.48
- GABRG1 (gamma-aminobutyric acid type A receptor subunit gamma1): biochemical pActivity 7.48
- GABRG2 (gamma-aminobutyric acid type A receptor subunit gamma2): biochemical pActivity 7.48
- GABRG3 (gamma-aminobutyric acid type A receptor subunit gamma3): biochemical pActivity 7.48
- GABRP (gamma-aminobutyric acid type A receptor subunit pi): biochemical pActivity 7.48
- GABRQ (gamma-aminobutyric acid type A receptor subunit theta): biochemical pActivity 7.48
- HSD17B10 (hydroxysteroid 17-beta dehydrogenase 10): biochemical pActivity 6.4
- IMPA1 (inositol monophosphatase 1): biochemical pActivity 5.2
- LEF: biochemical pActivity 5.25
